PMC10134362-CAM4-12-8452-s004.xlsx-Venny-927 In Cis KO Down
Homo sapiens, Enrichr library Rummagene signatures

Study: PMC10134362
Set type: gene sets mined from supplementary tables of open-access papers
Resource: https://rummagene.com/

Labelled down (806):
CEMIP, SEMA3B, FAIM2, CGB3, TNFRSF10B, EPOR, JAM2, SLC22A23, SHARPIN, PAPPA, TAF13, CNR1, FBXL16, CEBPA, NAV2, NACAD, SIRT4, PIM3, CHAC2, MAFF, CHST15, ARF4, EPSTI1, SHISA2, YRDC,
NOL4L, C1RL, KRCC1, CA8, GPRC5A, CITED2, ZNF217, PI4K2B, RIOK3, HNRNPLL, TNFRSF12A, ZKSCAN7, LIMA1, SEC14L2, EGR2, H3C14, UBE2W, PTPN22, YWHAZ, TRIM7, H2AJ, PERM1, ALOX12B, PRKAR1B, PTHLH,
HSCB, CAV2, TVP23C-CDRT4, MEIS3, NLRP3, IKZF3, DENND1B, EGFLAM, LRRC71, SYNGR2, NOX1, ATOSB, TNFRSF10A, RAB40B, MEGF6, SP110, SDC4, SLC25A27, PMAIP1, GRINA, NIPAL1, MDGA1, SERPINB1, MAP3K10, HPCAL4,
ACSL5, HRAS, PPP1R7, C1D, PHF1, TTC33, CCR10, RAB3IL1, STAP2, NTNG2, SNTB1, PIP5KL1, HECW2, OSMR, ACSM4, RELB, AREG, DYNLT3, MEIS3P1, FKBP9, TBX3, LZTS3, TIMM9, RANBP2, CLDN4,
ATP8A2, EFNB2, PYHIN1, ARHGEF2, HEY1, ARL9, IL1RAPL2, FAM216A, PLXNA4, CCDC122, CACNA1D, MSRA, ISG15, DAXX, ULBP2, TIMP4, DUSP4, CCL28, CYTH1, ARC, ANKRD24, BHLHE40, ZNF428, DEK, DNAJB2,
RTL8A, MIB2, KLHDC1, BTG1, SHH, PKP3, TNFRSF10D, SCX, MTSS1, C1QTNF1, SP140L, CSPG4, LIF, MT1X, SLC34A3, NELFE, TRAPPC6A, KIF21B, HRH1, FOXF1, MTURN, VAT1, MEDAG, ACAP1, LIN7B,
KCTD19, DHRS3, PRR18, VAMP5, PJVK, NPAS1, PDPN, CEBPD, CXCL1, CACNA1A, NFATC4, TMEM240, MCEE, AGTR1, NPTX1, CARMIL2, ABCC3, APOE, SLC4A5, HEPHL1, TGIF1, SNAI1, GIPR, ADAM8, TMEM14DP,
SERPINB6, ZSWIM4, ADPRH, AKNAD1, LBX2, LRRC2, PLIN2, CTSS, INHBA, PIK3IP1, COL5A2, CNTNAP1, MT2A, BET1, STX11, TMEM150A, CGB7, PSMG4, CSRNP1, ATP10D, NQO2, NDUFB8, RHOU, JUNB, JUP,
CARD10, PLA2G4C, ESX1, TRPC1, SPTSSA, FOXRED2, CERS1, MSI1, KCTD5, SPAG4, KRT4, GTF2IRD2B, MATCAP2, FSHR, GPAA1, CERS5, WAS, DMKN, XKRX, ACHE, PTPRN, WIF1, DBX1, SORCS2, TRAF1,
MALT1, KLF9, MYH13, ZC3H12A, ELFN1, MYH8, ATP2C2, SLC16A2, GPRC5C, ANAPC16, GAL, BTG2, NOTUM, CEBPZOS, RALGPS2, RGS20, GULP1, NADK2, ALDH1A3, FOXQ1, SEPTIN9, PDGFB, ESPN, NPTXR, FHDC1,
RIMS2, CCDC126, PLA2G7, TVP23C, TIGIT, PPP2R5B, GRIN2D, CYP2B6, KRT86, GRIA3, LYPLA1, CSF2RA, CSF1, MACROD1, ABCB4, ACOT4, YAF2, SPHK1, NOX3, SLC25A32, MAF, BCL3, TPD52, ZNF852, FAM20C,
SLC22A4, KAZALD1, LMLN, RLN1, HOXA10, DUSP8, DTX3L, RTL8C, TFEB, DACT3, RHBDF1, ZCWPW2, EBF4, LGALS3BP, TMEM255B, TOX2, SHISAL2B, PRSS3P2, NNMT, IL1A, DAAM1, ULBP3, LY6E, SLCO2A1, GNG11,
SLC35D3, ERLEC1, GDNF, AKR1C2, WDR81, RAB29, AKR1C1, BOLA2B, CERCAM, MOB1B, TTLL2, TMEM14C, NFKBIE, MMP17, MPLKIP, VPS37A, RP9, PDZRN4, ICAM5, ARHGAP4, RBM24, TMEM156, BFAR, HMGCL, RFLNB,
IRF7, PLEKHN1, ZBTB46, DEF6, RABGEF1, RBKS, JAG2, SLC39A4, ISLR2, IER3IP1, APOC1, PPP3R1, WNT11, FES, PTGS2, MSC, ESM1, SPRR2D, MEX3B, CCM2L, VAX1, METTL27, RUNX1, F3, FAM241A,
H2BC26, CGB5, ARFGAP3, ETFRF1, APLF, SMIM30, LHB, TMEM158, TSPYL5, DYSF, TUBAL3, COLGALT2, MNDA, H2AC18, FADS3, IL15RA, LTBP1, UCN2, LYPLAL1, MYO16, SVIP, CYP27B1, FAM89B, LHX8, ZNF569,
ADRA1D, VSIR, TRIB1, PRSS3, SDSL, BPHL, FOS, CD82, SYNC, CYP26B1, HACD1, CRISPLD2, RND3, RTN4, LIMK1, GLMP, ST8SIA2, ACVRL1, SRCIN1, PER1, SLC16A3, HSD17B14, OSCAR, NEDD9, CYTH4,
H2AC19, CDR2L, TDRD6, PYY3, H3C15, SEPSECS, ZCCHC24, KRT33A, H2AC4, RNF128, RAMP1, NKAIN3, ENPEP, L1CAM, FHL3, IDNK, AKAP17BP, SPRR2E, CDKN1A, ANKRD31, SH2D2A, POLD4, TMEM182, GTF2IRD2, SP9,
CARD6, CGB8, ARTN, SERPINE2, BHLHA15, VKORC1, MDK, PXDC1, FLNB, CCDC71L, CLIC6, FAIM, EBI3, PBDC1, SPRR2F, SPRR2G, RLN2, DNAAF10, P2RX4, CATSPERD, TGFBR3L, SCAMP1, COL4A6, NCAN, CREB3L1,
CGB2, DCAF10, NBL1, UNC5B, FOXC1, FZD7, GPR155, BIK, ARL4D, ANGPTL4, UCHL3, TMEM132A, PDP1, RAB40A, MAOA, KIF26B, KCNN4, SLC17A9, BMP2, CLDN3, PLAC8, COL5A1, NR4A3, CSF3, CFAP263,
TEX30, WNT5A, IGFBP7, DAGLB, SIPA1L2, TPBG, SECTM1, TP53INP1, MICOS10-NBL1, MEIS3P2, ZMAT1, OPTN, B4GALNT2, AMTN, NGLY1, GATA5, HIGD1A, YIPF4, TSC22D1, EEF1AKMT3, SLC25A37, EDNRA, CXCL3, CD70, RPS17,
CRY2, PDE2A, VAX2, FTL, HOMER3, LYPD1, SNED1, H3C13, SDCBP, WDR45, NFIL3, ARID5A, TMEM242, LEKR1, CDRT4, MOCOS, KCNK6, ZNF484, PTPRE, ELOC, SAT1, LACC1, CLDN1, PIK3CD, VGF,
SYTL1, NFKBIA, SLC39A8, SELENOM, SGK1, FBXO4, MYH2, PFDN2, PGM2L1, TVP23B, HES7, PWWP2B, TMEM14B, PDE4B, BDKRB2, GPAT3, LRIF1, C3, SYP, MXI1, ECE2, DACT1, SPRR2B, PCDH7, MRPS24,
TMEM14EP, RRAS, NTRK1, DNAJC12, KCNG1, FIBCD1, FERMT1, SLC2A3, AKR1C4, PIWIL4, SGTB, MED10, TTC7A, NFKB2, EFNB1, TCP11L2, KRT7, NPPC, TMEM64, SMIM45, TRIM47, SNX16, ANPEP, OPLAH, BAMBI,
IRX5, DDIT4, HES6, GGACT, PRR9, LTBP3, NPR3, SMOX, TOM1, LRRC66, LGALS3, PLA2G4A, RHCE, TAGLN2, QPCT, FOSB, COL22A1, SPRR2A, SYNPO2, NPR2, GLIPR2, ASPHD1, CHRNA9, GADD45A, UPP1,
ZNF112, AKR1C3, SYT12, H1-2, ADTRP, NAGK, RRAD, ULBP1, THBD, MRPL53, SLC37A2, CRABP2, STEAP2, RASL10B, RHD, CAPZA2, TFPI2, COL7A1, SMIM40, TMEM198, RPP30, ELOVL7, RGS16, VNN1, KSR1,
TSPAN13, SOX7, HOXA9, NAGS, TMEM229B, ALPK1, PHLDA3, PLK3, PDE10A, PKIB, TAFA5, SNCA, XKR4, CGB1, GPR37, TGFBI, TRPV3, SP140, RTL8B, USP36, POLR2K, CDC42BPG, BLVRB, MATN1, TIE1,
LPXN, PRSS2, FBXO32, SMIM3, FBXO27, CTBS, CALB2, OSR2, TLL2, SLCO4A1, BOLA2, CARNS1, MATN3, MYH1, IGFBP5, ADAMTS13, KCNN3, RIPK1, ADORA2B, ZFAND2A, VSTM2L, RUNDC3A, PGBD5, GFUS, ZSWIM8,
DRAXIN, H2AC8, OVOL1, GADD45G, TNFRSF10C, TPMT, MROH1, DMC1, RBP4, PTPRR, NEURL1, BRSK1, H2BC13, GPNMB, NAP1L3, LIMS1, CADM1, EMC9, POLE4, HOXA3, MESP1, ACYP2, ELMOD1, ALS2CL, NECAB2,
CXCL2, CCBE1, H1-0, SLC5A10, LAMA3, OCLN, LIMD2, ABCA7, AKAP17A, PDE4C, SHC2, EIF6, NMNAT2, MYO5B, TRIOBP, SYT6, IRAK2, CHM, TMEM86A, PCBP3, HID1, DTX4, ACE, GDPD1, SLC16A6,
OSGIN1, LRCH2, CYBRD1, SLC6A8, ITGB2, CD55, RUFY4, H2AC20, RAB40AL, IER3, NHS, IL1B, TFAP2C, HAGHL, TRAPPC2, ICAM1, CD274, COL6A3, SERPIND1, PDK1, TNFSF13, CALHM2, DUSP10, DTX3, ICA1,
CLCF1, CD24, BICDL1, CISD2, PSD4, NRG1, SSPN, TLX1, ZNF268, UNC5A, NPW, PRSS1, DMRTA1, ADARB2, PLEK2, SLC2A14, H2AC25, TM4SF19, SRPX2, NECAB1, DMRT2, POC1B, WIPF3, DDAH2, PRKCD,
ZC3H6, EMID1, RAMP2, CDKN1C, NKX6-1, EID3, WHRN, PPP1R3B, TIMCC, GRIN3B, EMX2, TMEM63C, PDGFA, SPOCK1, SCAND1, UCN, ROR1, NOXA1, CCDC91, PLPP4, ANKRD55, PYY, RIPK2, CHGB, TRNP1,
YPEL5, TNFAIP3, PRRX2, ZNF469, COL1A2, S100A11
